Set: NON RARE IN EUROPE: Aldosterone-producing adenoma ORPHA:85142
Species: Homo sapiens
Database: Enrichr library Orphanet Augmented 2021
Set type: genes associated with a disease
Resource: http://www.orphadata.org/

Genes (105):
- ABCC8 (ATP binding cassette subfamily C member 8)
- ADCY1 (adenylate cyclase 1)
- ADGRL3 (adhesion G protein-coupled receptor L3)
- AFDN (afadin, adherens junction formation factor)
- AKAP6 (A-kinase anchoring protein 6)
- ANK2 (ankyrin 2)
- AQP4 (aquaporin 4)
- ARFGEF3 (ARFGEF family member 3)
- ARNT2 (aryl hydrocarbon receptor nuclear translocator 2)
- ASTN1 (astrotactin 1)
- ATP1A1 (ATPase Na+/K+ transporting subunit alpha 1)
- ATP1B1 (ATPase Na+/K+ transporting subunit beta 1)
- ATP2B3 (ATPase plasma membrane Ca2+ transporting 3)
- BSN (bassoon presynaptic cytomatrix protein)
- CACNA1B (calcium voltage-gated channel subunit alpha1 B)
- CACNA1D (calcium voltage-gated channel subunit alpha1 D)
- CADPS (calcium dependent secretion activator)
- CADPS2 (calcium dependent secretion activator 2)
- CDS1 (CDP-diacylglycerol synthase 1)
- CLASP2 (cytoplasmic linker associated protein 2)
- CLSTN2 (calsyntenin 2)
- CNTN1 (contactin 1)
- CNTN2 (contactin 2)
- COBL (cordon-bleu WH2 repeat protein)
- CPE (carboxypeptidase E)
- CSRNP3 (cysteine and serine rich nuclear protein 3)
- CTNNB1 (catenin beta 1)
- CTTNBP2 (cortactin binding protein 2)
- DIRAS2 (DIRAS family GTPase 2)
- DLG2 (discs large MAGUK scaffold protein 2)
- DST (dystonin)
- DYNC1H1 (dynein cytoplasmic 1 heavy chain 1)
- EPB41L1 (erythrocyte membrane protein band 4.1 like 1)
- ERBB4 (erb-b2 receptor tyrosine kinase 4)
- ERC2 (ELKS/RAB6-interacting/CAST family member 2)
- FAM13C (family with sequence similarity 13 member C)
- FARP1 (FERM, ARH/RhoGEF and pleckstrin domain protein 1)
- GABRB2 (gamma-aminobutyric acid type A receptor subunit beta2)
- GAREM1 (GRB2 associated regulator of MAPK1 subtype 1)
- GARNL3 (GTPase activating Rap/RanGAP domain like 3)
- GRIA2 (glutamate ionotropic receptor AMPA type subunit 2)
- GUCY1A2 (guanylate cyclase 1 soluble subunit alpha 2)
- HMGCLL1 (3-hydroxy-3-methylglutaryl-CoA lyase like 1)
- IGSF3 (immunoglobulin superfamily member 3)
- KALRN (kalirin RhoGEF kinase)
- KCNJ5 (potassium inwardly rectifying channel subfamily J member 5)
- KIF1A (kinesin family member 1A)
- KIF1B (kinesin family member 1B)
- LGI3 (leucine rich repeat LGI family member 3)
- LINGO1 (leucine rich repeat and Ig domain containing 1)
- LONRF2 (LON peptidase N-terminal domain and ring finger 2)
- LRRTM1 (leucine rich repeat transmembrane neuronal 1)
- LSAMP (limbic system associated membrane protein)
- MAGI3 (membrane associated guanylate kinase, WW and PDZ domain containing 3)
- MAPK10 (mitogen-activated protein kinase 10)
- MAPK4 (mitogen-activated protein kinase 4)
- MRTFB (myocardin related transcription factor B)
- NEBL (nebulette)
- NF1 (neurofibromin 1)
- NFASC (neurofascin)
- NOS1AP (nitric oxide synthase 1 adaptor protein)
- NRXN1 (neurexin 1)
- NRXN3 (neurexin 3)
- NTRK2 (neurotrophic receptor tyrosine kinase 2)
- PCDHAC2 (protocadherin alpha subfamily C, 2)
- PCLO (piccolo presynaptic cytomatrix protein)
- PHYHIPL (phytanoyl-CoA 2-hydroxylase interacting protein like)
- PLEKHA5 (pleckstrin homology domain containing A5)
- PLEKHA6 (pleckstrin homology domain containing A6)
- PLEKHH1 (pleckstrin homology, MyTH4 and FERM domain containing H1)
- PLXNB1 (plexin B1)
- PPFIA2 (PPFI scaffold protein A2)
- PPP1R9A (protein phosphatase 1 regulatory subunit 9A)
- PREPL (prolyl endopeptidase like)
- PSD3 (pleckstrin and Sec7 domain containing 3)
- PTPRT (protein tyrosine phosphatase receptor type T)
- RAPGEF4 (Rap guanine nucleotide exchange factor 4)
- RASAL2 (RAS protein activator like 2)
- RGS7BP (regulator of G protein signaling 7 binding protein)
- RIMBP2 (RIMS binding protein 2)
- ROBO2 (roundabout guidance receptor 2)
- SEMA6D (semaphorin 6D)
- SEPTIN3 (septin 3)
- SH3GL2 (SH3 domain containing GRB2 like 2, endophilin A1)
- SHANK2 (SH3 and multiple ankyrin repeat domains 2)
- SHISA6 (shisa family member 6)
- SNAP91 (synaptosome associated protein 91)
- SORCS1 (sortilin related VPS10 domain containing receptor 1)
- SOWAHA (sosondowah ankyrin repeat domain family member A)
- SPTAN1 (spectrin alpha, non-erythrocytic 1)
- SPTBN2 (spectrin beta, non-erythrocytic 2)
- SRCIN1 (SRC kinase signaling inhibitor 1)
- SRGAP3 (SLIT-ROBO Rho GTPase activating protein 3)
- ST8SIA3 (ST8 alpha-N-acetyl-neuraminide alpha-2,8-sialyltransferase 3)
- STOX2 (storkhead box 2)
- STXBP5L (syntaxin binding protein 5L)
- SYNPR (synaptoporin)
- SYT13 (synaptotagmin 13)
- SYT7 (synaptotagmin 7)
- TRIM2 (tripartite motif containing 2)
- TULP4 (TUB like protein 4)
- UNC5C (unc-5 netrin receptor C)
- USP54 (ubiquitin specific peptidase 54)
- WNK2 (WNK lysine deficient protein kinase 2)
- ZNF704 (zinc finger protein 704)
